microRNA set: Chromosome 23
Species: Gallus gallus
Database: miEAA, miRBase Chromosomes precursor

microRNAs (11):
- gga-mir-6637-1
- gga-mir-124b
- gga-mir-6637-2
- gga-mir-12248
- gga-mir-30e
- gga-mir-1780
- gga-mir-133c
- gga-mir-1b
- gga-mir-30c-1
- gga-mir-3531
- gga-mir-1724
